# Tumor necrosis factor receptor superfamily (TNFRSF)

Organism: Homo sapiens
Source: HGNC gene groups

A tumor necrosis factor receptor (TNFR), or death receptor, is a trimeric cytokine receptor that binds tumor necrosis factors (TNF).

Members (29):
- TNFRSF12A (TNF receptor superfamily member 12A)
- TNFRSF14 (TNF receptor superfamily member 14)
- FAS (Fas cell surface death receptor)
- TNFRSF11B (TNF receptor superfamily member 11b)
- CD40 (CD40 molecule)
- EDA2R (ectodysplasin A2 receptor)
- TNFRSF21 (TNF receptor superfamily member 21)
- TNFRSF13B (TNF receptor superfamily member 13B)
- TNFRSF19 (TNF receptor superfamily member 19)
- RELT (RELT TNF receptor)
- TNFRSF10D (TNF receptor superfamily member 10d)
- TNFRSF1A (TNF receptor superfamily member 1A)
- TNFRSF17 (TNF receptor superfamily member 17)
- TNFRSF10B (TNF receptor superfamily member 10b)
- NGFR (nerve growth factor receptor)
- TNFRSF10A (TNF receptor superfamily member 10a)
- TNFRSF10C (TNF receptor superfamily member 10c)
- TNFRSF4 (TNF receptor superfamily member 4)
- TNFRSF25 (TNF receptor superfamily member 25)
- TNFRSF11A (TNF receptor superfamily member 11a)
- TNFRSF1B (TNF receptor superfamily member 1B)
- TNFRSF13C (TNF receptor superfamily member 13C)
- LTBR (lymphotoxin beta receptor)
- EDAR (ectodysplasin A receptor)
- TNFRSF8 (TNF receptor superfamily member 8)
- TNFRSF9 (TNF receptor superfamily member 9)
- TNFRSF6B (TNF receptor superfamily member 6b)
- TNFRSF18 (TNF receptor superfamily member 18)
- CD27 (CD27 molecule)

Identifier: HGNC group 782
